DMPP
Homo sapiens, DSigDB

Evidence: ChEMBL activity

Targets (4):
- KDM4A (lysine demethylase 4A): Potency 44668.4 nM
- APOBEC3G (apolipoprotein B mRNA editing enzyme catalytic subunit 3G): IC50 2620.0 nM
- EHMT2 (euchromatic histone lysine methyltransferase 2): Potency 631.0 nM; Potency 12589.3 nM
- APOBEC3A (apolipoprotein B mRNA editing enzyme catalytic subunit 3A): IC50 1930.0 nM
